microRNA set: UBLCP1
Species: Homo sapiens
Database: miEAA, NPInter precursor

microRNAs (3):
- hsa-mir-206
- hsa-mir-194-2
- hsa-mir-98
